Bothrops barnetti: curated Gene Ontology annotations
Source: UniProt-GOA
Evidence codes: EXP inferred from experiment; IDA direct assay

metal ion binding (molecular function, GO:0046872)
- P86976 (Zinc metalloproteinase barnettlysin-1): enables, IDA PMID:26723171

metalloendopeptidase activity (molecular function, GO:0004222)
- P86976: enables, IDA PMID:26723171

extracellular region (cellular component, GO:0005576)
- K4LLQ2 (Thrombin-like enzyme barnettobin): located in, EXP PMID:23578498
- P86976: located in, IDA PMID:26723171

venom-mediated fibrinogenolysis (biological process, GO:0044485)
- P86976: involved in, IDA in interaction with taxon 9606 PMID:26723171

venom-mediated fibrinolysis (biological process, GO:0044484)
- P86976: involved in, IDA in interaction with taxon 9606 PMID:26723171

venom-mediated suppression of platelet aggregation (biological process, GO:0044477)
- P86976: involved in, IDA in interaction with taxon 9606 PMID:26723171
